# PMC7848376-SCT3-10-251-s003.docx-3-PI3K-AKT SIGNALING PATHWAY TARGET GENES N 209 1 AKT1

Organism: Homo sapiens
Source: Enrichr library Rummagene kinases
Set type: gene sets mined from supplementary tables of open-access papers
Resource: https://rummagene.com/

Genes (21):
- MAP2K2 (mitogen-activated protein kinase kinase 2)
- RAC1 (Rac family small GTPase 1)
- LAMC2 (laminin subunit gamma 2)
- SGK1 (serum/glucocorticoid regulated kinase 1)
- VEGFA (vascular endothelial growth factor A)
- DDIT4 (DNA damage inducible transcript 4)
- ITGA8 (integrin subunit alpha 8)
- NFKB1 (nuclear factor kappa B subunit 1)
- PPP2R1B (protein phosphatase 2 scaffold subunit Abeta)
- KIT (KIT proto-oncogene, receptor tyrosine kinase)
- EIF4E2 (eukaryotic translation initiation factor 4E family member 2)
- GHR (growth hormone receptor)
- BCL2L11 (BCL2 like 11)
- INSR (insulin receptor)
- GNG12 (G protein subunit gamma 12)
- COL5A3 (collagen type V alpha 3 chain)
- PIK3CB (phosphatidylinositol-4,5-bisphosphate 3-kinase catalytic subunit beta)
- FGFR1 (fibroblast growth factor receptor 1)
- IFNAR1 (interferon alpha and beta receptor subunit 1)
- CDK4 (cyclin dependent kinase 4)
- COL11A1 (collagen type XI alpha 1 chain)

Study: PMC7848376
